Gene set: retromammillary area, medial part
Species: Mus musculus (genes given as human orthologs)
Database: Harmonizome dataset Allen Brain Atlas Adult Mouse Brain Tissue Gene Expression Profiles
Set type: tissue
Association: gene-tissue associations by differential expression of gene across tissues
Measurement: gene expression by in situ hybridization

High expression (1130):
NEDD9, FRMD5, NOS3, GRM2, COL4A1, FGF14, MYOCD, HPN, AADAT, B4GALT4, DNASE1L3, DENND2B, IGF2, SULT1C3, CDK20, CRISPLD1, ENPP1, RAD51D, SERPINI1, TSLIG2, TMEM196, FASTKD4, RTP2, NXPH4, PITX2,
MYNN, LYSMD3, ALDH16A1, BTLA, DENND4B, ZG16, SERPINB12, C1orf50, AFF3, CAPS2, BMP10, C2orf80, CNTN5, MEOX1, C3, CCL19, RWDD4, PTGIS, NRSN1, PIK3R4, C2, MBD3L1, SPACA7, CST5, IZUMO1,
CHRM5, SKIDA1, TMEM95, CLDN8, CEP41, SERPINA10, RPRM, BRI3, ARMC12, CD44, C3orf52, EPHX3, APOF, BATF3, TAP2, AHCTF1, TMEM145, ITGAM, TMEM79, AKT1, DNER, KATNA1, NKPD1, MAP7D3, CALCRL,
CPSF4L, VPS16, BLOC1S4, TSPAN3, FGF23, PLET1, EXOSC3, STK4, BMP2, AMDHD2, HIF1A, CHRNA5, OR52D1, CDCA7, NECAP2, PPEF2, SPMAP2L, MPPED2, FHL5, SELL, SLC15A3, MYPN, NKG7, FBLIM1, IFT70A,
RALYL, CDC25A, TBC1D32, BRINP3, FBP2, GNAO1, VANGL2, ETAA1, JPH2, NOTCH4, REPS2, NTM, CRIP1, RAB22A, POU2F2, TRAP1, USHBP1, TSPAN17, DNM2, TYW5, G6PC1, MYOM3, CDC42EP5, SAMSN1, PLEKHF2,
AVPR2, PATE2, SLC44A4, NIM1K, SLC5A11, HECA, ZBTB37, BDNF, STAB1, CCL24, CD163, AIF1L, ARFIP1, MIOX, AVPR1A, ZNF518B, LEP, CCDC177, ARHGAP6, EPHB1, MYLK, BRCA1, CARTPT, RPS27L, COL4A5,
SEC61B, MFAP2, C1S, ORMDL3, GGCX, DUSP13B, KCNQ1, PRKAA2, FLT1, VTN, AADAC, SCARF2, C11orf86, AK1, TMEM185B, CNR2, RABAC1, ITLN1, CCL4, NRP2, PDGFRB, VWA1, RNF152, KEAP1, DPH2,
SLC13A3, RSAD2, GLB1L, TMEM273, TMPRSS6, TSPAN8, ADM, CSHL1, CENPM, CHTF18, PPP1R14D, GNMT, PILRA, IER3, RYR3, UPK1B, CNGA4, SIRT3, RABL3, C18orf54, GALM, STAT5A, MRPS35, ANKMY2, TAF9,
GLS, PGLYRP1, MTMR9, TRAPPC5, INTS8, FGF19, CDH5, SDCBP2, GRM6, GABRP, RFX7, NFIL3, MPZL2, OR52H1, CMC2, RPL37, GABRG2, SLC6A19, MRPL32, MED7, CST11, MASP2, NUP155, D2HGDH, WDHD1,
IGSF1, MAGEB1, IPO9, CLDN5, LMNA, PLA2G10, EXOC6, CRTAC1, CCIN, S100A4, ZDHHC4, NKAIN4, ERCC8, FGB, PRDM9, KLK3, MYL9, KLHDC3, OR8I2, CDT1, CCDC127, C1GALT1, MYH7, SPTSSB, SLC71A2,
POLE3, VASH1, SLC7A6OS, IL1RN, AXL, NOXA1, FXYD5, SH3PXD2A, DUSP2, DNAAF5, ZFAND2B, PTS, RPP21, RGS1, SRGAP1, LMO4, C1D, SERPIND1, MRC1, WDR55, BTG4, SLC5A9, FAM161B, FCGRT, SLC33A1,
ITGAL, BTF3L4, YTHDF2, CP, SERPINA11, UEVLD, HSD17B2, NTSR2, ASB15, MYO5B, TRAPPC2, ITGA11, ARRDC2, MACROD1, GLRX2, EDDM3B, CKAP2L, TMEM14C, SPMAP1, NUTF2, SMIM5, SLC25A24, TSLIG1, THUMPD1, TRAM2,
LBX1, ELMOD2, SLC6A13, ABCC9, RALA, ACTR10, NDOR1, PTPRCAP, PGM2, DGKB, KMT5C, MAD2L1, SNAPC4, RIPPLY3, CCL2, CDKL4, PARVG, IRF1, ETFB, RNASE2, COMMD8, ORC5, ADAMTS12, MAN2A1, PRG2,
DCN, ADAMTS2, UPF3B, AUNIP, CES4A, ZNF567, LAMC1, SAV1, TMEM184B, FOXB1, ASF1B, KMO, AATF, ARHGAP10, VWF, S100A6, OR5J2, MTHFR, TGIF2, GZMK, SLC6A12, ZNF354A, RNF41, TMEM117, NUPR1,
CD300C, RHPN1, EDEM1, ARMC7, CFAP418, UHRF1, EXOSC5, HMGCS2, GPR142, MYOZ1, PRRX1, METTL22, SERPING1, LAIR1, C1QTNF2, FTCD, SRD5A1, PLAC1, PWP1, PTPN13, CATSPER3, COL11A1, DPF2, NOM1, PLCB3,
CHRDL1, ZNF410, TIMP1, HP1BP3, CRIPTO, NATD1, C14orf93, LOC102723899, DPPA4, TGS1, WDR46, CLDN10, MYOC, NLRC4, FGFR3, COQ4, AFM, SERPINA12, KLHL5, CLIP2, BMX, ZFP82, LAD1, GHRHR, ASCL2,
CCNE2, ACRV1, PLA2R1, DPYSL5, NLRP2, FAM181B, BOLL, PAH, TMPRSS7, CD74, LRRC42, PIPOX, TRAF3IP2, DPEP1, SLC25A35, FGFBP3, GAST, MBL2, GPR22, FMOD, USP19, ITIH5, CENPQ, EML6, KLHL42,
TMLHE, HYKK, NFATC2IP, LMBRD1, PELI2, NAA50, CRISPLD2, SMS, RAB29, UQCRC1, DPH6, LYZ, RFC4, PLSCR3, SNX11, MAFG, ARHGAP29, FGL2, HNRNPC, KRT31, SLC46A3, MIA2, RCBTB2, VKORC1, SNCAIP,
CTXN2, PROM2, PPP4R1, HYAL1, CACNB2, HCAR2, SIRT5, BARHL2, CLSTN2, LY6G5B, LTC4S, MKRN1, RNF144A, SNRPD2, ABCB11, GDPGP1, CENPF, CNIH3, CXCL10, CMKLR2, CHRNB1, CXCR2, DUSP12, IFNK, HHAT,
IMPA2, ART4, CD5L, RBM6, FAM76B, TLR1, IGFBP7, CCN2, ANXA13, SLC25A11, ANKS6, BGN, CAVIN2, SLC25A32, SLC26A1, RNF139, CRTC3, MTHFD2L, HNMT, FGF2, GEMIN4, ARHGEF17, HYAL4, SLC5A12, OLFML3,
PNPLA2, PKD1L1, OC90, TMCO4, SPIC, ZC2HC1C, ABCA6, PTGDS, MORN3, RETN, TKT, CCL22, CD86, ADAT2, CD320, POLD2, ZBP1, SPESP1, OSR1, IL4, IGBP1, NAA20, PTGR2, CA3, MYBPC2,
COMMD3-BMI1, CNGA2, PTP4A3, RAB30, RGMA, CCDC32, SARDH, CRTAP, SLC16A5, ARID3B, CD93, ASTL, FGF3, UMOD, SSU72, DCPH1, ZFP42, SRMS, ACTL7B, LRRC8D, SUV39H2, OR1Q1, KCNG2, DNAJC1, AP5B1,
FKBP6, LSM11, NUFIP1, CLCC1, PEAR1, ILK, SLC28A2, BIRC5, EMG1, PLAUR, SLC35D4, ITPK1, TXNRD2, FGG, SEMA4G, GSPT2, COL1A1, SMPD2, COL1A2, GPHN, DNAJB13, ATP7A, HLA-DQA1, MYCBPAP, RBBP8,
NPY, CIITA, PTGER1, NFYC, COL5A2, PFKM, MYOT, TEX11, CD19, GPRC5A, PPP1R16A, GJB5, FXYD1, CFB, CLPTM1L, STK3, C11orf24, AREG, HJV, TRIM56, ZBTB49, AKAP10, PIK3C2B, CHPT1, KRTCAP3,
PNLIP, GRN, NCAM2, LCA5L, MPDU1, AAR2, CERT1, DCSTAMP, DAPK2, KRT14, CALR3, USH2A, RBMX2, ANPEP, SNAPC3, FZD2, PLEKHM1, RRH, NCAPH2, ADH7, NXPE2, TNFSF15, ANKRD29, CYSRT1, STXBP2,
BBS10, LRCH1, ERAS, THBD, MOGAT1, GK2, GPER1, GPX7, KMT5B, MAGEB16, SYNE2, NHLH1, SYT4, SPINK1, RHPN2, TARS1, ATP4A, OAZ1, CDK18, RNF144B, CACNG1, GPR174, CNTD1, PDE3B, LETMD1,
COX16, ADAMTSL2, LRIT2, OPN1LW, ABT1, CBX2, MMP27, TAPBPL, EFR3B, MS4A8, TRIM27, CAPN9, MAPKAP1, ALPK1, GRM7, OPRM1, SNAP47, P4HTM, FOXL1, SNX33, EYA4, MACROH2A2, BAIAP2L1, CYP3A5, MATN3,
NCF1, JADE1, CREBZF, HPX, LONP2, SLC7A5, GJB6, G3BP1, SLC46A2, PSMG2, LAMP3, NAA60, TMEM97, NLRP5, SERPINA7, SEMA5A, PRAP1, TGFB1I1, PANX3, MAFK, MPP4, P2RY10, DDX39A, ODF2L, SCG2,
CD274, PLEK2, PPP1R3D, MOGAT2, C1orf54, SLC35A5, NIPSNAP2, NIPSNAP3A, RUSC2, CTSK, IFITM3, RGS6, COP1, TMEM45B, ST8SIA3, PEG3, HYAL3, HDC, EGFR, CMPK1, OR1L6, POLE, ASPN, GRAMD2B, HSPA4,
PKD1L2, UMPS, MATN1, DNASE2, DPH7, IL31RA, SCAMP4, HPRT1, RNASE9, FAM114A2, SHISAL1, B3GALT4, MGAT1, CHIA, NDFIP1, SLC51A, CTH, PITHD1, NYAP2, TMEM219, ANTXRL, NXPH1, PTGS2, SEPTIN5, GDPD4,
SH3TC1, WNT5A, RXFP1, NLGN2, GPX6, GBP5, OR1B1, FMO1, F2, CDC14A, CST8, GATA2, YJU2, ASNSD1, SCARF1, TGFB2, EIF3I, SHC1, LZTFL1, GGT1, CD180, AGPAT2, PARD6G, KIAA1328, TP53RK,
TIGD3, TACR3, CHRNB2, CCNB2, HINT2, HAUS6, DCDC2, ANKRD24, PRSS50, TIPIN, TRMT6, CYP39A1, PDZK1, BAIAP2L2, USP9X, PDC, DERA, UXT, PRR5, LOC100129361, SLC24A3, AARSD1, GBA1, AGMO, MAGEB18,
PPIH, ERBB4, ZSWIM3, PCDH20, PRMT6, POLD1, ATG2B, WDR73, UGT2B28, KRTCAP2, TRMT11, ZNF565, DDAH2, TBC1D10B, GRIP2, CMA1, CD69, C1QB, OR1D2, FCGR2B, NSUN3, MLF1, PDE6A, TMEM209, SCN10A,
COPG1, EPHA8, SWSAP1, TOR1A, MAMDC2, MFN2, DGKA, CDX2, DCAF11, DUSP11, HAUS7, NME5, CUL7, RCN2, MACROH2A1, POF1B, FOXA1, ZNF346, GPC6, PABPN1, SMIM20, PHKB, BBC3, USE1, LENEP,
FANK1, ITGAE, CXorf66, CSN2, RNPEPL1, LRRC25, OR51F2, ABCG2, SHISA9, RBL1, TRIM31, AS3MT, PSMG3, TCL1A, TNFRSF19, SEMA4A, IGFBP3, SLC22A12, LSM14A, CCL28, OR7C2, AP5S1, OGDH, CREB3L3, DNAJC19,
CDHR2, FHIT, BTK, LAMB2, IK, NRXN1, DNAJB9, RNASE10, IL13RA2, ILF3, NUBP2, ALDH1A2, PLD2, XIRP1, NTRK1, MICU2, FBP1, CCNYL1, CD300LB, CIMAP1C, PARP9, HK3, ARRDC1, ACADVL, ELF3,
CUBN, TRPM8, SLC35A1, FMN1, CSK, ENPP5, CXCL13, PPOX, KLHL34, PABPC4, ZFP36, LRRC10, ARX, HES7, SNX4, ZFYVE16, PECR, LRRK2, RNF115, EXOSC10, GP9, CLDN7, SLC22A13, ZNF362, TNS2,
E2F3, ENG, TTLL12, MRPS34, HSPA13, PRSS41, TRIM63, ZC3H8, TXNIP, SLC43A1, ZNF639, MGARP, PPM1D, CASP2, RHOH, RAC2, SPAG1, CCDC83, CCSER1, CCNB1, NPDC1, ABCD4, MYO10, CYP7B1, SLC28A3,
FBXO8, VAV1, ANGPTL7, LCTL, CLNK, FASTKD5, ARG1, SKA2, RYR2, GRAP2, GNG5, ALKBH3, NAGA, WIF1, TSPAN10, MAT1A, ZKSCAN5, GNAS, GIN1, TRIM6-TRIM34, CYB561D2, PCDH19, LDOC1, SERPINA1, CNNM3,
VPS37C, ZIC5, SMAGP, PPM1M, EMP1, ADH5, NKTR, UBL5, WDFY4, DAAM2, NMRAL1, SLC6A20, CAV1, SCGB3A1, SOD3, VPS18, CDH22, TM2D3, UTF1, ZNF764, FCF1, PARP8, MME, RBM4B, H2AZ1,
IL33R, ACOT4, PALLD, TAAR6, RNF38, ATP6V1C1, RNF170, SMC5, TNFAIP6, PCDHA6, CNOT4, TAFAZZIN, SLC35A4, CUL1, OR2C1, MKLN1, VAPB, ACADS, RAB17, VCAM1, PPCDC, EIF4EBP2, NDRG2, RCC1L, CCN4,
CLN3, SASS6, KDM8, LYRM9, NHLH2, EIF4EBP1, RLN1, MFSD6L, HPCA, IL20RB, PSMA7, SERPINA5, PKIA, MUSTN1, GTF2A2, ZC3HC1, PKD2L1, PLPPR5, EFHD1, KRABD3, ANXA1, DRC11, PDIK1L, KCNU1, KYAT1,
BDKRB2, MEI1, FUNDC1, KIF12, LUM, DOK2, CTLA4, GET4, ATG7, RPS6KA6, XRN2, CCDC61, GPI, SPON2, APOOL, FASLG, NT5E, EGF, CPXM2, GJB2, ZFAND5, ATP1A2, C1orf74, SDF4, L2HGDH,
MNMIP1, ARMCX3, CMTM7, GOT1, FBXL8, TNFSF8, DCLRE1C, DMRTB1, FAH, SERINC3, BCAN, RBAK, WDFY3, HDAC5, BIRC3, FBXO43, ANXA4, SERPINE1, CNN1, PLCL1, PDGFD, CCDC77, PRPF3, LIPT1, TCF25,
BET1, PABPC4L, UFSP1, DUOXA1, C2orf68, SLC17A2, PLXNC1, ELOVL3, FZD8, MYEF2, ARHGEF1, RTN4IP1, TUBD1, ALDH2, FREM2, AURKA, TMC8, CLDN4, NEK5, CHAD, STAT3, LDB2, AP4B1, NCAM1, TRPV1,
TMEM204, CNBD2, EBF1, CYP7A1, ALDH4A1

Low expression (473):
LRRK1, CRIM1, METTL4, SPOUT1, PASK, ABO, PEBP4, EDA2R, ZNF775, PDCD10, GRIN2A, DDX46, TESC, THAP11, KNOP1, EHD1, ZNF112, FNDC11, PMS2, DSC1, GPR137C, MSH3, RUVBL2, RFT1, RPS6KA1,
PHIP, SERTAD2, LGALSL, DIAPH1, GALK2, SLK, DDX28, HEY1, TTC39B, PSMB10, APBA2, NPM2, HDAC4, CDHR5, TTC21B, LGI1, SLC26A9, SIGLEC8, ZGRF1, PDE10A, MAB21L4, CFAP107, MTMR3, SALL2, PHOSPHO1,
NSMCE3, CFAP53, SLC17A7, THOC2, RHBDD3, SMARCE1, GNA12, TYW1, PIWIL1, SYTL1, ABCE1, CALHM6, SLCO2B1, ZNF48, DPM1, LYSMD1, NSUN7, FBXL20, NDUFS4, MSC, UPK2, PIWIL2, MLLT10, CRB2, EIF4E3,
TLN2, ULK4, IQCE, TCEANC2, FBXW9, CENPC, RP1, MMP13, WDR82, ZNF707, KPNA4, THAP12, TUT7, WDR89, TEDC1, HMGXB4, R3HCC1L, PRDM10, ZWILCH, ISG20L2, TATDN1, SORBS1, NAT10, MTIF3, MBTPS2,
MTDH, TFAP2A, B9D1, STAP1, TMEM102, TDRP, CTBP2, KLK8, PNPLA5, WWC2, RBM41, YKT6, PLA2G4D, METTL24, NPR3, CFAP69, SNIP1, SP2, UBE3D, WDR13, NQO1, MAGI2, SEC13, ZKSCAN1, LMTK2,
SLC45A4, CKMT2, CNKSR1, HEY2, TNFRSF25, USP13, EIF1AX, DUSP28, VAC14, RPRD2, TUSC1, ATP9A, OIT3, FAM171A1, MYORG, CUL9, PLCH2, ICA1, IHO1, SLC25A37, DACT1, DZIP1L, CCDC187, MED9, DDX21,
XPOT, NMNAT1, TAB2, KCNA3, TMED7, FGD1, RAB4B, TREH, ATP5MF-PTCD1, GEMIN6, DIS3L, RANBP17, TAB1, HEBP1, GOLGA2, LZTS1, TMEM230, HELZ, TFIP11, PAN2, SLC7A14, SEC11A, BSN, NOL8, GCM2,
AMBRA1, ZBTB25, IBTK, ARL14EPL, CDCP1, CCDC93, TOPBP1, DPP7, ZBED3, SLC13A4, LRRN4, GANC, ATP4B, FAM221A, TMEM170A, ZBTB45, DCAF15, ORMDL2, TENT4A, KCTD2, TBC1D22B, BOLA3, ACE2, CTSG, CTCF,
RGS20, PLEKHO1, PHRF1, ZNF710, EIF4E, RNF4, FBRSL1, JAGN1, C3orf62, STAC, PLA2G5, ACR, LYAR, CD40LG, IMP4, GAREM1, ENTREP2, LIN7B, SEC23IP, ASAP2, PIGA, CPLX1, SGCB, FYB2, TMEM71,
ODAD3, ARF4, GBA2, USP44, FBXO47, CDC42SE2, LKAAEAR1, ZDHHC8, LOC101928220, RAB11FIP2, ELAPOR2, PTGES, RNF181, LARP4B, TPM3, RASEF, DEUP1, ANKMY1, YEATS2, MTPAP, NSMF, DCTN6, SRL, BCL7A, NAALADL1,
ZNF646, ZNF668, MRRF, IPO7, CFAP184, SKIC3, MRPS6, MED14, TSKS, THSD7A, SUGCT, CLCN2, HK2, TRIM29, NAA40, PPP2R5E, GPATCH1, EIF5B, CSNK2A2, IPPK, PIN4, MRPL49, MED16, CCR3, DNAH10,
MTOR, AMTN, RNF207, ZSCAN12, ZNF704, RBP2, NOL9, PAQR5, TBR1, GOLT1B, SLC25A16, REG3A, POLD3, GIT1, DHX37, ZNF385B, ENTPD7, CLEC4F, RNF20, RIMS1, DNMT3A, OLFM4, TMEM14A, CDKN2A, CLMP,
SMIM19, PPP1R3G, RAB33B, CSTF1, GPD1, ZNF367, RTBDN, MIA2, CREBBP, GRK6, TGM5, SLC36A3, PPDPF, RNF25, CDK8, FGFR1OP2, VPS33B, PSCA, ABCC10, BORCS6, SAFB2, ZBTB26, MCHR1, ZNF292, XPO5,
SAP30L, SFXN5, DIXDC1, ACTR1B, GPR63, NIT1, HAUS3, YJU2B, CAMKMT, UIMC1, TRIM38, INSM1, GTPBP2, ERCC6L2, GATB, NSD1, NPTX1, PSMD6, STIM2, ZNHIT2, C5orf15, LIN54, KLF9, RECQL, PI16,
SUN5, DDHD2, TUT4, KLHL40, KAT6A, GDPD1, UBALD2, SEL1L, FAM135A, CHMP7, KRT4, ZNF322, OAS3, C16orf95, AFG3L2, TNMD, PDS5A, ST3GAL2, RRAGA, ANKRD45, COPS7B, TMEM61, OTUD7B, NDUFB6, GADD45GIP1,
SLC7A8, CORO2A, FSAF1, AP1M1, ALOXE3, FAM163B, WARS2, WDR64, SEPTIN9, DFFB, PSPN, CIPC, RNF19A, GAPDHS, CDC37, ENDOU, GATAD2A, RDH12, GRAMD1B, ZNF319, CBR3, DIMT1, DNAI1, CNOT11, RUBCN,
CTRB2, AP1S2, KLF8, GDF11, LRP8, CYP4A11, KNL1, CLVS1, PRDM15, TRMT1L, CTDNEP1, ZC3HAV1L, METTL1, RNF157, LYSMD2, TPRG1, RIOX1, CNDP2, DCP2, SF3B5, GLMN, NAAA, TNFSF12, PRPF39, GNPDA1,
CYB5R2, KLHDC1, STYXL2, MSH2, TAF1B, SPATA6, YPEL3, CABCOCO1, NETO2, ZNF236, G0S2, MCAT, ZNF8, CERS1, PBRM1, SHLD2, ROBO3, DUOX1, CCDC43, FSTL4, FRS2, DAZAP2, SLC4A11, CLDND1, PSMD13,
CTR9, MIEF1, CCDC87, GEM, ZBTB21, SPIRE2, EVC2, FBXL9P, HEATR3, PLEKHG4, DDA1, PRAG1, TMEM86B, GUF1, S100A5, MYO1F, TBC1D30, RLF, MPDZ, CEP76, ZBTB46, PHYHIP, AP1AR
